# choriocarcinoma

Organism: Xenopus tropicalis
Source: Alliance of Genome Resources disease annotations
Evidence codes: IEA electronic annotation

A placenta cancer that has material basis in trophoblastic cells.

Associated genes (9):
- alpi (alkaline phosphatase, intestinal, gene 1): implicated via orthology, IEA based on PHO8 (Sce)
- alpi.2 (alkaline phosphatase, intestinal, gene 2): implicated via orthology, IEA based on PHO8 (Sce)
- alpl (alkaline phosphatase, liver/bone/kidney): implicated via orthology, IEA based on PHO8 (Sce)
- fgf8 (fibroblast growth factor 8): marker via orthology, IEA based on FGF8 (Hsa)
- igf2 (insulin like growth factor 2): implicated via orthology, IEA based on IGF2 (Hsa)
- insr (insulin receptor): implicated via orthology, IEA based on INSR (Hsa)
- pdgfb (platelet derived growth factor subunit B): marker via orthology, IEA based on PDGFB (Hsa)
- pdgfrb (platelet-derived growth factor receptor, beta polypeptide): marker via orthology, IEA based on PDGFRB (Hsa)
- timp3 (TIMP metallopeptidase inhibitor 3): marker via orthology, IEA based on TIMP3 (Hsa)

Further genes annotated to more specific terms (1):
- gpc3 (glypican 3)

Identifier: DOID:3594
Synonyms: Choriocarcinomas; chorioepithelioma
Parent terms: is a placenta cancer; is a adenocarcinoma; is a trophoblastic neoplasm
Child terms with annotated genes: placental site trophoblastic tumor (1)
